Organism: Homo sapiens
Source: ChEA3 tissue library, urinary
Content: genes co-expressed with the factor in samples of this tissue

Co-expressed genes (300):
FIGNL1, TOPBP1, DIS3, NKRF, WDR3, POLR1B, CUL4B, NUP205, NOL11, DEPDC1, ZNF146, NUP133, NUP50, HAUS6, XPOT, PHF6, CHML, RLIM, NDC1, BLM, KRR1, ATP11C, SRPK1, HEATR1, USP1,
ANAPC1, CCNT1, POLR2B, ZBTB24, DCLRE1A, NOC3L, TMPO, DHX9, IARS1, GPR180, RNGTT, UTP20, TAF4B, MTMR1, RBM12, TXLNG, DDX20, SELENOI, DCP2, DDX21, SYNCRIP, IREB2, FBXO28, MAP3K7, TFAM,
ALKBH8, LBR, CKAP2, RFC5, ABCB10, SCML1, XPO5, RBAK, EXO1, MCMBP, TTK, BCLAF1, SNRNP48, SLC6A15, WDR36, INTS7, EXOC8, ZNF280C, GEMIN5, RPAP3, PRKD3, HEATR6, DCTN4, KPNB1, POLA1,
RBM27, CSE1L, EPRS1, TSR1, SERBP1, FEM1B, LIN9, RPRD1A, ELP1, CCSAP, SIKE1, OCRL, RP6-24A23.6, DESI2, SOCS4, NCBP1, ZUP1, IPO7, FANCM, DHX8, ARL5B, PTPN11, LIN28B, MSH6, GTF3C3,
TAF2, UBA2, ABCE1, SPRTN, IPO11, SASS6, RMND5A, TARS1, PLEKHA8, U2SURP, XPO4, NCR3LG1, SCML2, FANCI, BORA, CRKL, HLTF, RNF138, ERI2, KIF11, CDC7, PPAT, CKAP5, ZNF887P, TASOR2,
PM20D2, PANK3, GREB1L, SMG8, PARP1, CCDC117, PRPF40A, ZMYM1, ZNF138, TNPO1, CNOT1, EXOC2, SUPT16H, MCM4, ZFR, FANCB, NCAPD3, POLR3B, AGK, DARS2, BMI1, NUP58, MAGT1, AGTPBP1, HBS1L,
NCAPG, PIK3R4, CUL1, RBBP7, ZNF507, TOP2A, RABEP1, NUP160, WDR43, ZNF92, PRMT3, SENP1, SKP2, DTL, SMC1A, ZNF749, MCM6, DNM1L, ERCC6L, JADE3, G3BP1, EFTUD2, CDCA7, EXOC5, PRKDC,
KIF14, KNL1, IDE, INTS13, PDCD2, SLC35F1, IQCB1, MMGT1, CCP110, RRM1, PHKA1, NEDD1, TMEM170B, SRSF1, DNA2, NEMP1, SIX4, QSER1, NUP155, RFC3, WDR75, LIG3, BRCA2, SMC4, PPP1CC,
IRS4, ZNF449, LRRC40, GTF2H3, PUS7, WDCP, TAF5, POU4F1, CENPI, WAPL, GTF3C4, NUP88, TTF2, GLO1, ASB7, TRIM9, CTPS1, DDIAS, NUP153, CNOT6, IPO5, CHD8, KIF2A, HSF2, ZW10,
YTHDC2, CDC27, PLK4, ASCC3, KCTD20, GFM2, CENPF, NUP98, PRIM1, LRCH2, ALG6, GMPS, DHX15, ZBTB39, XRCC5, SCAF8, USP37, BUB3, DHFR, USP9X, KBTBD6, ELOVL4, LRPPRC, TCERG1, NPTX1,
MRPS30, TXNDC16, UTP15, MCM3, FAM199X, STAG2, C6orf120, RBM26, SLAIN1, MTREX, OPA1, NUP62CL, CDK1, CCT4, ASNSD1, CAPRIN1, BAZ1A, PAX3, TRUB1, KIF20B, TCP1, RADX, RBL1, CENPE, ATAD2,
SMIM13, VTA1, KLHL11, MZT1, MCM10, LARS1, MTHFD2, EIF1AX, WDHD1, COIL, MYBBP1A, RINT1, CDC23, RCC1, CIP2A, HNRNPR, GTF3C1, CARNMT1, ZNF317, BCOR, SLC35B4, POLE2, ENAH, PIGW, PCGF6

Transcription factor: ZBTB33 (zinc finger and BTB domain containing 33)
